Relations of Homo sapiens VPS72 in MSigDB transcription factor motif sets, through Pathway Commons

VPS72 has its expression controlled by LEF1; SP1.